MP:0005244 hemopericardium
Mus musculus, Enrichr library MGI Mammalian Phenotype 2017

Set type: genes associated with a phenotype

Genes (34):
- Ankrd17 (ankyrin repeat domain 17)
- Braf (B-Raf proto-oncogene, serine/threonine kinase)
- Casp8 (caspase 8)
- Cbfb (core binding factor beta)
- Ccm2 (cerebral cavernous malformation 2)
- Commd9 (COMM domain containing 9)
- Cxadr (coxsackie virus and adenovirus receptor)
- F2 (coagulation factor II)
- F2r (coagulation factor II thrombin receptor)
- Fbn1 (fibrillin 1)
- Flt4 (FMS-like tyrosine kinase 4)
- Gab1 (growth factor receptor bound protein 2-associated protein 1)
- Hand1 (heart and neural crest derivatives expressed 1)
- Heg1 (heart development protein with EGF-like domains 1)
- Hopx (HOP homeobox)
- Hspg2 (perlecan (heparan sulfate proteoglycan 2))
- Itgb8 (integrin beta 8)
- Jup (junction plakoglobin)
- Lats2 (large tumor suppressor 2)
- Lpar4 (lysophosphatidic acid receptor 4)
- Naca (nascent polypeptide-associated complex alpha polypeptide)
- Pkp2 (plakophilin 2)
- Pkd1 (polycystin 1, transient receptor potential channel interacting)
- Rheb (Ras homolog enriched in brain)
- Rtel1 (regulator of telomere elongation helicase 1)
- T (brachyury, T-box transcription factor T)
- Tcf21 (transcription factor 21)
- Tdg (thymine DNA glycosylase)
- Tgfbr1 (transforming growth factor, beta receptor I)
- Tgfbr2 (transforming growth factor, beta receptor II)
- Tmsb4x (thymosin, beta 4, X chromosome)
- Wasf2 (WASP family, member 2)
- Wt1 (WT1 transcription factor)
- Xiap (X-linked inhibitor of apoptosis)
